Human rhinovirus A13 1C
Homo sapiens, Enrichr library Virus-Host PPI P-HIPSTer 2020

Set type: human proteins that interact, or are predicted to interact, with a virus or viral protein
Resource: http://phipster.org/

Genes (29):
GRB2, CSMD1, CSMD2, CFHR1, CD55, VCAM1, BRCA1, CFHR5, CSNK2A1, SELP, SRPX, STAT3, NPM1, CFHR3, BAG3, SUMO2, ICAM1, CFHR2, VSTM2B, FN1, SVEP1, C4BPB, CFHR4, SRC, STAT1,
CD8A, EP300, CFH, FBLN7
